# chromatin lock complex

Organism: Rattus norvegicus
Source: Gene Ontology annotations
Aspect: cellular component
Evidence codes: IEA electronic annotation; ISO sequence orthology

A chromatin silencing complex that binds and bridges separate nucleosomal histones resulting in heterochromatin assembly and chromatin looping.

Genes annotated directly (3):
- Rb1 (RB transcriptional corepressor 1): part of, IEA; ISO
- Cbx3 (chromobox 3): part of, ISO
- L3mbtl1 (L3MBTL histone methyl-lysine binding protein 1): part of, ISO

Identifier: GO:0061793
Parent terms: is a chromatin silencing complex
